# cell membrane organization biogenesis variant WBPhenotype:0001982

Organism: Caenorhabditis elegans
Source: WormEnrichr library RNAi Phenotypes WormBase 2018
Set type: genes associated with a phenotype

Genes (343):
acs-1, act-1, act-2, act-3, act-4, act-5, air-1, ani-2, apb-1, apc-11, aps-1, arf-1, arf-5, atad-3, atln-1, atp-1, atp-2, atp-3, atp-4, atx-2, bath-44, C01B9.1, C02F5.12, C11E4.6, C36A4.4,
C37C3.2, C47G2.3, C56A3.8, cbd-1, cbp-1, ccf-1, ccm-3, cct-1, cct-2, cct-4, cct-5, cct-6, cct-7, cct-8, cdc-25.1, cdc-26, cdk-1, ceh-43, cgh-1, chs-1, chs-2, cogc-2, col-131, copa-1, copb-1,
copb-2, copd-1, copg-1, copz-1, csn-6, cwf-19L2, cyb-1, cyb-2.1, cyb-2.2, cyb-3, cyc-2.1, cyk-4, czw-1, dars-1, dhc-3, dut-1, dyn-1, E03H4.8, ect-2, eef-1A.1, eef-1A.2, eef-2, efr-3, egg-4, egg-5,
eif-1, eif-2beta, eif-3.B, eif-3.D, emb-9, erh-2, etr-1, evl-20, exos-9, F01G10.9, F15D3.4, F21D12.2, F21D5.7, F23H11.2, F26C11.3, F29G6.1, F32D8.13, F32D8.5, F37C12.14, F38A1.8, F45G2.8, F46A8.3, F46A8.4, F49C12.12, F49F1.10,
F49F1.11, F49F1.18, F55B11.2, fars-1, fasn-1, fbxa-215, fdps-1, gap-2, gbf-1, gck-1, gfat-1, gfat-2, ggtb-1, gld-1, gld-2, gld-3, gna-2, hel-1, his-18, his-19, his-21, his-31, his-33, his-47, his-51,
his-57, his-61, his-65, his-68, his-7, hmgr-1, hmgs-1, hrpr-1, hsp-1, hsp-4, hsp-90, ifet-1, iff-1, imb-3, ins-17, ints-4, inx-14, inx-8, inx-9, itr-1, kdp-1, kin-18, kin-19, lam-2, lars-1,
let-60, let-711, let-754, let-767, lin-3, lin-41, lin-45, lpd-5, lpd-7, lpin-1, mdt-15, mek-2, mfsd-13.2, mpk-1, mrg-1, mrps-10, mup-2, ned-8, nhr-23, nkb-1, nmt-1, nmy-2, noah-2, noca-1, npp-10,
npp-7, nsf-1, nspb-1, nspb-2, nspb-3, nspb-4, nspb-5, nud-1, oops-1, orai-1, osgn-1, ostb-1, paa-1, pab-1, par-2, pas-3, pas-6, pat-10, pat-3, pat-4, pbs-1, pbs-4, pbs-5, pbs-6, pdha-1,
perm-2, perm-3, perm-4, perm-5, pes-8, pigb-1, pitp-1, plc-1, plc-3, plrg-1, pnk-1, pod-1, pop-1, ppk-1, pqn-80, puf-11, puf-3, R09E10.6, R186.3, R186.8, rab-1, rab-11.1, rab-11.2, ral-1, ran-1,
rbx-1, rga-3, rho-1, ribo-1, rig-6, rike-1, rme-2, rme-8, rnr-2, rog-1, rpc-2, rpl-11.1, rpl-11.2, rpl-18, rpl-18A, rpl-19, rpl-21, rpl-23A.2, rpl-24, rpl-3, rpl-30, rpl-35, rpl-36A, rpl-4, rpl-6,
rpl-7, rplp-0, rpn-1, rpn-2, rpn-3, rpn-6.1, rpn-7, rps-10, rps-14, rps-26, rps-5, rps-6, rps-7, rps-9, rpt-1, rpt-3, sar-1, sec-12, sec-23, sec-24.1, sec-5, sec-61.A, sftb-1, skp-1, slx-1,
sly-1, smgl-1, smk-1, sna-3, snap-1, snap-29, snr-1, snr-4, snr-5, snr-6, spcs-1, spcs-2, spcs-3, spk-1, srpa-68, srz-23, stt-3, syf-3, syx-18, syx-4, szy-4, T09B9.1, tads-1, tag-335, tat-5,
tba-1, tba-2, tba-4, tbg-1, tfg-1, thoc-2, timm-23, tkr-3, tln-1, tomm-40, tost-1, tpst-2, trcs-1, trcs-2, trpp-3, ttr-14, txdc-9, uba-1, ubq-1, ubq-2, ucr-1, ule-1, unc-45, use-1, vab-15,
vha-1, vha-10, vha-11, vha-13, vha-14, vha-16, vha-17, vha-19, vha-2, vha-4, vha-8, vha-9, vtip-1, wee-1.3, Y54F10AR.1, Y54G2A.15, ykt-6, ZC247.1
